FLT3LG (Homo sapiens): relations recorded in MSigDB transcription factor motif sets

FLT3LG has its expression controlled by ETS2; IRF1; IRF2; MEIS1; STAT5B; TFAP2C; TFAP4.